# amelogenesis (GO:0097186)

Organism: Mus musculus
Source: miEAA, GO Annotations indirect mature

microRNAs (13):
- mmu-miR-451a
- mmu-miR-377-3p
- mmu-miR-382-5p
- mmu-miR-19b-3p
- mmu-miR-17-5p
- mmu-miR-26a-5p
- mmu-miR-425-5p
- mmu-miR-466f-3p
- mmu-miR-466m-3p
- mmu-miR-466o-3p
- mmu-miR-301b-3p
- mmu-miR-1b-5p
- mmu-miR-758-3p
